Organism: Rattus norvegicus
Source: Gene Ontology annotations
Aspect: cellular component
Evidence codes: IBA biological aspect of ancestor; IEA electronic annotation; ISO sequence orthology

Genes annotated directly (2):
- Atp6ap1 (ATPase H+ transporting accessory protein 1): part of, IBA
- Atp6ap1l (ATPase H+ transporting accessory protein 1 like): part of, IBA

Genes annotated directly: part of, IEA; ISO (4):
- Atp6v0d1 (ATPase H+ transporting V0 subunit D1)
- Atp6v1c1 (ATPase H+ transporting V1 subunit C1)
- Atp6v1d (ATPase H+ transporting V1 subunit D)
- Atp6v1g1 (ATPase H+ transporting V1 subunit G1)

Genes annotated directly: part of, ISO (7):
Atp6v0a2, Atp6v0b, Atp6v0c, Atp6v0e1, Atp6v1a, Atp6v1f, Atp6v1h

Further genes annotated to more specific terms (20):
- Ang (angiogenin)
- Atp6ap2 (ATPase H+ transporting accessory protein 2)
- Atp6v0a1 (ATPase H+ transporting V0 subunit a1)
- Atp6v0a4 (ATPase H+ transporting V0 subunit a4)
- Atp6v0d2 (ATPase H+ transporting V0 subunit D2)
- Atp6v0e2 (ATPase, H+ transporting V0 subunit e2)
- Atp6v1b1 (ATPase H+ transporting V1 subunit B1)
- Atp6v1b2 (ATPase H+ transporting V1 subunit B2)
- Atp6v1c2 (ATPase H+ transporting V1 subunit C2)
- Atp6v1e1 (ATPase H+ transporting V1 subunit E1)
- Atp6v1e2 (ATPase H+ transporting V1 subunit E2)
- Atp6v1g2 (ATPase H+ transporting V1 subunit G2)
- Atp6v1g3 (ATPase H+ transporting V1 subunit G3)
- Bacc1 (BPTF associated chromatin complex component 1)
- ENSRNOG00000065235
- Rnasek (ribonuclease K)
- Spaar (small regulatory polypeptide of amino acid response)
- Tcirg1 (T-cell immune regulator 1, ATPase H+ transporting V0 subunit A3)
- Vma12 (vacuolar ATPase assembly factor VMA12)
- Vma22 (vacuolar ATPase assembly factor VMA22)

GO term: proton-transporting V-type ATPase complex
A proton-transporting two-sector ATPase complex that couples ATP hydrolysis to the transport of protons across a concentration gradient. The resulting transmembrane electrochemical potential of H+ is used to drive a variety of (i) secondary active transport systems via H+-dependent symporters and antiporters and (ii) channel-mediated transport systems. The complex comprises a membrane sector (V0) that carries out proton transport and a cytoplasmic compartment sector (V1) that catalyzes ATP hydrolysis. V-type ATPases are found in the membranes of organelles such as vacuoles, endosomes, and lysosomes, and in the plasma membrane.
Identifier: GO:0033176
Synonyms: hydrogen-translocating V-type ATPase complex
Parent terms: is a proton-transporting two-sector ATPase complex; is a cation-transporting ATPase complex; is a ATPase complex
Child terms with annotated genes: vacuolar proton-transporting V-type ATPase complex (29); proton-transporting V-type ATPase, V0 domain (13); proton-transporting V-type ATPase, V1 domain (14); plasma membrane proton-transporting V-type ATPase complex (1)
